Organism: Homo sapiens
Source: Harmonizome dataset HMDB Metabolites of Enzymes
Set type: metabolite
Association: protein-metabolite associations by manual literature curation
Measurement: association by literature curation

Genes (108):
- AGK (acylglycerol kinase)
- AKAP13 (A-kinase anchoring protein 13)
- ARAF (A-Raf proto-oncogene, serine/threonine kinase)
- ARHGAP29 (Rho GTPase activating protein 29)
- ARHGAP45 (Rho GTPase activating protein 45)
- ARHGEF2 (Rho/Rac guanine nucleotide exchange factor 2)
- ARHGEF28 (Rho guanine nucleotide exchange factor 28)
- AWAT1 (acyl-CoA wax alcohol acyltransferase 1)
- AWAT2 (acyl-CoA wax alcohol acyltransferase 2)
- BRAF (B-Raf proto-oncogene, serine/threonine kinase)
- CDC42BPA (CDC42 binding protein kinase alpha)
- CDC42BPB (CDC42 binding protein kinase beta)
- CDC42BPG (CDC42 binding protein kinase gamma)
- CDIPT (CDP-diacylglycerol--inositol 3-phosphatidyltransferase)
- CDS1 (CDP-diacylglycerol synthase 1)
- CDS2 (CDP-diacylglycerol synthase 2)
- CEL (carboxyl ester lipase)
- CHPT1 (choline phosphotransferase 1)
- CIT (citron rho-interacting serine/threonine kinase)
- DAGLA (diacylglycerol lipase alpha)
- DAGLB (diacylglycerol lipase beta)
- DEF8 (differentially expressed in FDCP 8 homolog)
- DGAT1 (diacylglycerol O-acyltransferase 1)
- DGAT2 (diacylglycerol O-acyltransferase 2)
- DGAT2L6 (diacylglycerol O-acyltransferase 2 like 6)
- DGKA (diacylglycerol kinase alpha)
- DGKB (diacylglycerol kinase beta)
- DGKD (diacylglycerol kinase delta)
- DGKE (diacylglycerol kinase epsilon)
- DGKG (diacylglycerol kinase gamma)
- DGKH (diacylglycerol kinase eta)
- DGKI (diacylglycerol kinase iota)
- DGKK (diacylglycerol kinase kappa)
- DGKQ (diacylglycerol kinase theta)
- GAL3ST1 (galactose-3-O-sulfotransferase 1)
- GMIP (GEM interacting protein)
- KSR1 (kinase suppressor of ras 1)
- KSR2 (kinase suppressor of ras 2)
- LIPC (lipase C, hepatic type)
- LIPE (lipase E, hormone sensitive type)
- LIPF (lipase F, gastric type)
- LIPG (lipase G, endothelial type)
- LPL (lipoprotein lipase)
- MOGAT1 (monoacylglycerol O-acyltransferase 1)
- MOGAT2 (monoacylglycerol O-acyltransferase 2)
- MOGAT3 (monoacylglycerol O-acyltransferase 3)
- MYO9B (myosin IXB)
- PCYT1A (phosphate cytidylyltransferase 1A, choline)
- PGS1 (phosphatidylglycerophosphate synthase 1)
- PITPNM1 (phosphatidylinositol transfer protein membrane associated 1)
- PLCB1 (phospholipase C beta 1)
- PLCB2 (phospholipase C beta 2)
- PLCB3 (phospholipase C beta 3)
- PLCB4 (phospholipase C beta 4)
- PLCD1 (phospholipase C delta 1)
- PLCD3 (phospholipase C delta 3)
- PLCD4 (phospholipase C delta 4)
- PLCE1 (phospholipase C epsilon 1)
- PLCG1 (phospholipase C gamma 1)
- PLCG2 (phospholipase C gamma 2)
- PLCH1 (phospholipase C eta 1)
- PLCH2 (phospholipase C eta 2)
- PLCZ1 (phospholipase C zeta 1)
- PLEKHM1 (pleckstrin homology and RUN domain containing M1)
- PLEKHM3 (pleckstrin homology domain containing M3)
- PLPP1 (phospholipid phosphatase 1)
- PLPP2 (phospholipid phosphatase 2)
- PLPP3 (phospholipid phosphatase 3)
- PNLIP (pancreatic lipase)
- PNLIPRP1 (pancreatic lipase related protein 1)
- PNLIPRP2 (pancreatic lipase related protein 2 (gene/pseudogene))
- PNLIPRP3 (pancreatic lipase related protein 3)
- PNPLA2 (patatin like domain 2, triacylglycerol lipase)
- PNPLA3 (patatin like domain 3, 1-acylglycerol-3-phosphate O-acyltransferase)
- PNPLA4 (patatin like domain 4, phospholipase and triacylglycerol lipase)
- PRKCA (protein kinase C alpha)
- PRKCB (protein kinase C beta)
- PRKCD (protein kinase C delta)
- PRKCE (protein kinase C epsilon)
- PRKCG (protein kinase C gamma)
- PRKCH (protein kinase C eta)
- PRKCI (protein kinase C iota)
- PRKCQ (protein kinase C theta)
- PRKCZ (protein kinase C zeta)
- PRKD1 (protein kinase D1)
- PRKD2 (protein kinase D2)
- PRKD3 (protein kinase D3)
- RAF1 (Raf-1 proto-oncogene, serine/threonine kinase)
- RAPGEF2 (Rap guanine nucleotide exchange factor 2)
- RASGRP1 (RAS guanyl releasing protein 1)
- RASGRP2 (RAS guanyl releasing protein 2)
- RASGRP4 (RAS guanyl releasing protein 4)
- RASSF1 (Ras association domain family member 1)
- ROCK1 (Rho associated coiled-coil containing protein kinase 1)
- ROCK2 (Rho associated coiled-coil containing protein kinase 2)
- SGMS1 (sphingomyelin synthase 1)
- SGMS2 (sphingomyelin synthase 2)
- SLC27A1 (solute carrier family 27 member 1)
- STAC3 (SH3 and cysteine rich domain 3)
- TNS2 (tensin 2)
- TRPC3 (transient receptor potential cation channel subfamily C member 3)
- TRPC6 (transient receptor potential cation channel subfamily C member 6)
- TRPC7 (transient receptor potential cation channel subfamily C member 7)
- UNC13A (unc-13 homolog A)
- UNC13B (unc-13 homolog B)
- UNC13C (unc-13 homolog C)
- VAV2 (vav guanine nucleotide exchange factor 2)
- VAV3 (vav guanine nucleotide exchange factor 3)

Set: DG(18:1n9/0:0/22:5n6)
Link: http://www.hmdb.ca/metabolites/HMDB56209
